# Hpca

Organism: Mus musculus
Source: miEAA, miRTarBase mature

microRNAs (11):
mmu-miR-128-3p mmu-miR-148a-3p mmu-miR-148b-3p mmu-miR-152-3p mmu-miR-19b-3p mmu-miR-301b-3p mmu-miR-452-5p mmu-miR-466d-5p mmu-miR-466i-5p mmu-miR-466k mmu-miR-466l-5p
